# abnormal retina

Organism: Xenopus laevis
Source: Xenbase phenotype annotations

Abnormality of retina.

Genes whose perturbation gives this phenotype (5):
- spry2.L (sprouty RTK signaling antagonist 2 L homeolog): morpholino injection PMID:32792568; mRNA injection PMID:32792568
- dvl2.L (dishevelled segment polarity protein 2 L homeolog): morpholino injection PMID:32792568
- tp53rk.S (TP53 regulating kinase S homeolog): morpholino injection PMID:36116039
- spry2.S (sprouty RTK signaling antagonist 2 S homeolog): morpholino injection PMID:32792568
- efnb1.L (ephrin B1 L homeolog): morpholino injection PMID:32792568

Identifier: XPO:0100485
Synonyms: abnormality of retina
